Organism: Homo sapiens
Source: Harmonizome dataset GO Biological Process Annotations 2015
Set type: biological process

Genes (9):
OXT, CRH, TACR1, AQP1, TAC1, NR1H2, SLC22A5, TAC4, ADRB1

Gene set: positive regulation of digestive system process
Any process that increases the frequency, rate or extent of a digestive system process, a physical, chemical, or biochemical process carried out by living organisms to break down ingested nutrients into components that may be easily absorbed and directed into metabolism. (Gene Ontology, GO_0060456)
Link: http://amigo.geneontology.org/amigo/term/GO:0060456
